# tRNA uridine(34) acetyltransferase activity

Organism: Mus musculus
Source: Gene Ontology annotations
Aspect: molecular function
Evidence codes: IEA electronic annotation; ISS sequence or structural similarity

Catalysis of the reaction: acetyl-CoA + H2O + S-adenosyl-L-methionine + uridine(34) in tRNA = 5'-deoxyadenosine + carboxymethyluridine(34) in tRNA + CoA + 2 H+ + L-methionine.

Genes annotated directly (1):
- Elp3 (elongator acetyltransferase complex subunit 3): enables, IEA; ISS

Identifier: GO:0106261
Parent terms: is a acetyltransferase activity; is a catalytic activity, acting on a tRNA
